Phascogale calura: curated Gene Ontology annotations
Source: UniProt-GOA
Evidence codes: ISS sequence or structural similarity

mitochondrial inner membrane (cellular component, GO:0005743)
- MT-CYB (Cytochrome b): located in, ISS
